Organism: Rattus norvegicus
Source: Gene Ontology annotations
Aspect: biological process
Evidence codes: IEA electronic annotation; ISO sequence orthology

Genes annotated directly (4):
- Bhlhe23 (basic helix-loop-helix family, member e23): acts upstream of or within, ISO
- Efemp1 (EGF-like fibulin extracellular matrix protein 1): involved in, ISO
- Fbn1 (fibrillin 1): involved in, IEA; ISO
- Mfap2 (microfibril associated protein 2): involved in, ISO

Further genes annotated to more specific terms (6):
Bak1 Bax Flt1 Hmgn1 Kdr Mir23a

GO term: post-embryonic eye morphogenesis
The process, occurring after embryonic development, by which the anatomical structures of the eye are generated and organized. The eye is the organ of sight.
Identifier: GO:0048050
Parent terms: is a eye morphogenesis
Child terms with annotated genes: post-embryonic camera-type eye morphogenesis (6)
